Phenotype: abnormal pyramidal neuron dendrite morphology
Species: Mus musculus
Database: Mouse Genome Informatics, Mammalian Phenotype annotations of single-gene genotypes
Description: structural anomaly of the highly branched tree-like process of the neurons that have a pyramid-shaped soma with the apex and an apical dendrite pointed toward the pial surface and other dendrites and an axon emerging from the base
Identifier: MP:0020337
Parent terms: is a abnormal dendrite morphology
Child terms with annotated genes: abnormal hippocampal pyramidal neuron dendrite morphology (13)

Genes whose perturbation gives this phenotype (6):
- Csmd3 (CUB and Sushi multiple domains 3): Csmd3<em1Yawa>/Csmd3<em1Yawa> PMID:35245678
- Dnajc30 (DnaJ heat shock protein family (Hsp40) member C30): Dnajc30<tm1(KOMP)Vlcg>/Dnajc30<tm1(KOMP)Vlcg> PMID:30318146
- Inka2 (inka box actin regulator 2): Inka2<tm1b(KOMP)Wtsi>/Inka2<tm1b(KOMP)Wtsi> PMID:36301793
- Kdm5c (lysine demethylase 5C): Kdm5c<tm1.2Yshi>/Y PMID:26804915
- Kif20b (kinesin family member 20B): Kif20b<magoo>/Kif20b<magoo> PMID:28359322
- Smc3 (structural maintenance of chromosomes 3): Smc3<tm1.2Toshi>/Smc3<+> PMID:28408410

Further genes annotated to more specific terms (13):
Adap1, Caln1, Gprasp2, Ireb2, Kctd13, Kif21b, Lrfn2, Lrrc7, Nexmif, Pik3r4, Sctr, Vrk2, Vrk3
